behavioral response to nicotine
Bos taurus, Gene Ontology annotations

Any process that results in a change in the behavior of an organism as a result of a nicotine stimulus.

Identifier: GO:0035095
Synonyms: behavioural response to nicotine
Parent terms: is a adult behavior; part of response to nicotine
Aspect: biological process
Evidence codes: IEA electronic annotation; ISS sequence or structural similarity

Genes annotated directly (5):
- CHRNA3 (cholinergic receptor nicotinic alpha 3 subunit): involved in, IEA; ISS
- CHRNA4 (cholinergic receptor nicotinic alpha 4 subunit): involved in, IEA
- CHRNA5 (cholinergic receptor nicotinic alpha 5 subunit): involved in, IEA
- CHRNB1 (cholinergic receptor nicotinic beta 1 subunit): involved in, ISS
- CHRNB2 (cholinergic receptor nicotinic beta 2 subunit): involved in, IEA
